GO term: positive regulation of cardiac muscle hypertrophy
Species: Danio rerio
Database: Gene Ontology annotations
Description: Any process that increases the rate, frequency or extent of the enlargement or overgrowth of all or part of the heart due to an increase in size (not length) of individual cardiac muscle fibers, without cell division.
Identifier: GO:0010613
Parent terms: is a regulation of cardiac muscle hypertrophy; is a positive regulation of muscle hypertrophy
Regulates: positively regulates cardiac muscle hypertrophy
Aspect: biological process
Evidence codes: IEA electronic annotation

Genes annotated directly (1):
- mtpn (myotrophin): involved in, IEA
